Organism: Mus musculus
Source: miEAA, miRPathDB GO Cellular component mature

microRNAs (3):
mmu-miR-1949, mmu-miR-2861, mmu-miR-3964

microRNA set: neuromuscular junction
